Structure: MSppapap
Species: Caenorhabditis elegans
Database: WormBase anatomy annotations
Description: Embryonic cell of pedigree MSppapap.
Identifier: WBbt:0005848
Parent terms: is a body wall muscle cell from MS lineage; is a embryonic cell; is a VLR

Genes expressed here (6):
- hlh-1 (Myoblast determination protein 1 homolog): WBPaper00001358 | enriched, WBPaper00061340
- cdc-5L (Cell division cycle 5-like protein): WBPaper00040986
- pal-1 (Homeobox protein pal-1): WBPaper00040986
- egl-18 (Putative transcription factor egl-18): WBPaper00004833
- R144.3 (C2H2-type domain-containing protein): WBPaper00040986
- elt-6 (Transcription factor elt-6): WBPaper00040986; WBPaper00004833

Genes expressed here: enriched, WBPaper00061340 (299):
nrf-5, pfn-3, T05G5.1, F19C7.8, atf-4, gei-15, mup-2, F08F3.10, let-268, myo-3, csq-1, anmt-3, W08A12.2, sgcb-1, sgca-1, T05A7.13, gpd-2, T09B4.8, Y73F8A.26, twk-8, pqn-24, R05D7.1, lev-9, fbxc-24, sri-11,
mai-1, clik-1, unc-15, D2092.4, tmd-2, pat-2, pck-2, twk-18, Y82E9BR.6, unc-97, C02D5.2, pat-10, C27B7.9, Y9C2UA.1, clhm-1, hsp-12.1, E04F6.10, Y60A3A.21, C48B6.9, C32E12.4, rrc-1, F21H7.3, B0379.1, Y71H2B.4, tag-196,
fbxc-27, epi-1, T22H2.4, set-30, gsnl-1, asd-2, txt-14, T05A7.11, sup-9, unc-82, tsp-15, rpl-7A, T13H5.1, F53A3.1, T10G3.1, Y47H10A.4, spp-15, ZC374.2, R03E9.2, agxt-1, cah-5, syg-1, lect-2, F47B10.8, tns-1,
hpo-28, ZK1058.9, F36F2.1, Y55B1BR.6, calu-1, endu-1, zmp-1, C46G7.2, fkb-4, E01G4.3, mlc-2, mtcu-2, spv-1, best-23, T13C2.3, ketn-1, F13D12.5, F13G3.12, E04F6.9, dhs-29, unc-95, sup-12, zig-10, C51E3.9, F42H10.3,
lpr-2, F21D9.4, mig-17, C48E7.6, T12D8.9, mdh-1, picc-1, ttr-36, C33D9.8, ric-7, math-4, gpd-3, C27B7.7, tag-278, rplp-1, alh-8, upb-1, pcp-5, T05C12.15, icl-1, set-18, gldi-9, EGAP4.1, osg-1, exc-5,
unc-62, Y71F9AR.2, M03B6.5, cpna-2, T02D1.8, F19C7.3, W06A7.2, spp-10, D2007.1, pcyt-2.2, fbxb-59, deb-1, cri-2, F20D6.10, sfxn-5, aqp-2, gly-4, srp-1, fkb-5, F41B4.1, mlc-3, mlp-1, unc-89, C12D8.21, F10A3.11,
alh-12, exc-15, K08C7.6, heh-1, ins-6, K11D9.3, stn-2, unc-68, nas-28, dys-1, pxn-2, zoo-1, tmc-2, clh-1, F07H5.13, test-1, act-3, W05F2.4, lec-5, ttn-1, cest-16, unc-54, phy-2, K09A9.6, F46C5.6,
K02D3.1, nid-1, M04G7.2, F13G3.10, R04B5.6, F53F10.1, F44B9.2, dim-1, F53G2.1, C29F5.1, K07E8.6, unc-45, ceeh-2, clec-233, pck-1, ost-1, ncs-4, syg-2, lbp-2, gst-22, D2063.1, igcm-2, F48F5.6, D1086.12, gana-1,
lin-39, C49A1.10, ZC247.2, cpl-1, acs-17, hsp-12.2, Y73B3A.1, F21C10.7, pccb-1, ikb-1, K08E7.8, F43B10.1, acr-15, mlc-1, tni-1, F13H10.5, emb-9, unc-120, let-2, ttr-35, C07E3.9, Y69E1A.5, rsu-1, F09B9.4, fbxb-48,
spi-4, Y45F10B.13, unc-98, F44E5.3, ldh-1, unc-87, tnt-3, ttr-16, C05D11.5, D2045.9, cey-1, T05A7.1, F40F8.5, ptr-12, unc-96, K08C7.7, W04H10.5, unc-27, lev-11, C05D9.3, pat-3, R151.1, kvs-5, mxt-1, cor-1,
K02B7.3, dhp-2, T03G6.3, glb-8, F37H8.5, nhl-1, twk-31, pqn-42, W03G11.3, Y57G11C.40, pqn-48, M03D4.4, nssp-85, strl-1, tag-18, nas-39, mtcl-1, pat-9, gstk-2, Y56A3A.7, Y37D8A.2, mig-18, zig-7, cpna-1, unc-44,
ces-2, lec-2, CD4.1, ZK822.1, C08F1.11, T21B6.3, bgal-1, ceh-13, F15B10.3, DH11.2, cwn-2, B0310.1, cpn-3, T22C1.6, F31E3.2, C16B8.4, dlc-1, gta-1, tln-1, F54D11.3, sgn-1, pvf-1, R06A10.4, act-4
